Organism: Homo sapiens
Source: Harmonizome dataset GeneRIF Biological Term Annotations
Set type: biological term
Association: gene-biological term associations from literature-supported statements describing functions of genes
Measurement: association by literature curation

Genes (263):
ABL1, ACAP1, ACAP2, ACTB, ADAMTS13, ADORA2B, ADRB1, AEBP1, AFP, AGL, AHSG, AKT1, ALCAM, ANGPT2, ANXA2, APC, APOBEC3G, APOH, APP, AR, ARFGEF1, ARHGAP1, ARHGAP31, ARRB1, ASAP1,
ATRN, BCR, BDKRB2, BMP4, BRAF, BRCA1, BRCA2, BSG, C1GALT1, C5AR1, CA9, CARD8, CASP3, CASR, CCN3, CD1A, CD2AP, CD47, CDC42, CDH1, CENPE, CFP, CFTR, CHEK1, CHEK2,
CHRM3, CKB, CLDN11, CNP, CNR1, COL17A1, COMT, CREB1, CRKL, CSNK2A1, CSNK2B, CTAG1B, CTAG2, CTLA4, CUL5, CXCL8, CYP17A1, DCC, DIAPH1, DICER1, DNMT1, DNMT3B, DSG1, E2F1, EGF,
EGFR, ERBB2, F9, FCGR2A, FCGRT, FLNA, FLT1, FOXO3, FOXP3, FYN, GAD2, GADD45B, GALNT1, GATA1, GDF15, GOLGA2, GP1BA, HCLS1, HES6, HFE, HHEX, HIF1A, HK2, HLA-A, HMGCL,
HSPA5, HTR3A, HUWE1, ICAM1, ICMT, IFNA1, IFNA2, IFNG, IGF1, IGF1R, IL10, IL17A, IL1B, IL23A, IL4, IL6, IL6R, IL6ST, ILK, INS, ITGA6, ITGB2, JUN, KANK1, KCNH2,
KIF1A, KIFC1, KIFC3, LCP1, LEF1, LGALS3, LMNB1, LMO2, LRRFIP1, LYL1, MAGEA1, MAGEC2, MAPK1, MAPK14, MAPK3, MAPK7, MARK2, MAS1, MC4R, MDM2, ME2, MECOM, MIR122, MIR132, MIR499A,
MKI67, MMP14, MRE11, MTOR, MUC1, MUTYH, MYCN, MYD88, MYH9, MYO1A, NCOR1, NDC80, NELL1, NFKB1, NMU, NOS3, NOTCH1, NOTCH4, NOX4, NPY, NR1H3, NR3C2, NR5A1, NRBP1, NUF2,
OGG1, P2RY12, PACS1, PACS2, PAFAH1B1, PAG1, PARD6A, PDE5A, PF4, PF4V1, PIK3CA, PIKFYVE, PLEKHG5, PLOD2, POLH, POLL, PON3, PPP1CA, PPP1R8, PRAME, PRKCD, PRKD1, PROCR, RAC1, RBFOX2,
RBP3, REN, RHOA, RNASE1, ROCK1, S1PR1, S1PR2, S1PR3, SARM1, SCFV, SCRIB, SEMA3C, SFTPC, SHH, SLC12A3, SLC30A8, SLC3A2, SLC44A1, SLC46A1, SLC47A1, SLC6A3, SMAD7, SNAI2, SNCA, SNU13,
SP1, SP3, SPI1, SPP1, SRC, STAT1, STAT3, STMN1, TAF1, TARBP2, TBXT, TCP1, TEK, TERT, TG, TGFB1, TGFBR1, TGFBR2, TGM2, TH, TICAM1, TKT, TLR3, TLR7, TLR9,
TNFRSF11A, TNFSF11, TOP2B, TP53, TSLP, TTN, USF1, VASP, VEGFA, VIM, VPS4A, WNT7A, ZEB1

Set: directed
